# ventral premammillary nucleus (migrated)

Organism: Mus musculus
Source: Enrichr library Allen Brain Atlas
Set type: genes expressed above or below the brain average in a brain structure
Resource: http://www.brain-map.org/

Up-regulated or higher (301):
Magel2 Aff4 Cd36 Crip3 Rbl1 Plxnc1 Otp Gnas Synpo2l Cited1 Cass4 Syce1 Gucy2c Kdm4b Ccdc138 Txndc11 Nenf Nipsnap3a Itln1 Il6ra Adgrv1 Pkd1 Ccnb1 Rnf135 Frg1
Hes7 F3 Epgn Pomc Fbxl12 C2ORF68 Cpa5 Gpr101 Dnase2a Plac1 Sox11 Col4a3 Egf Trim28 Stat5b Usp21 Grin3a C2ORF47 Usp16 F8 Ripk3 Calcr Lrch1 Tex22 Pctp
Ctsz Dlx1 Anapc4 Tars1 C16ORF52 Rps6kb2 Hrh4 Ets2 Ssbp4 Sectm1b Med27 Slc2a4 Pilra Clcc1 Gpr35 Mogat1 Aldh2 Lars2 Derl2 Dnase1 Slc17a2 Ttc24 Rnps1 Cnn1 Slc5a12
UGT2B28 Itgb5 Cst7 Slc5a3 Sdc4 Mafk Tmem176b Tex28 Fezf1 Prpsap2 Alpk3 Calr3 Siglecl1 LOC102723899 Hoxd10 Gpc4 Nup155 Zbp1 Kiss1 C8ORF37 Rnf138 CYP4F22 Riok1 Nags Mtx2
Plk4 Meox2 Cenpo Npy2r Gna15 P3h1 Fcer1g Rassf6 Nit2 Obi1 Sec31b Chst7 Tbc1d10c Sncaip Rnase9 Arr3 Cdk20 Rsu1 Degs2 Pla2g6 Myl12b Shisa2 Atp2c2 Ephb4 Gpx3
Slamf1 Pold2 C11ORF85 Rhof Edem1 Rnf170 Tmem97 Baz2b Isl1 Sytl4 Kif6 Rpl12 Sigirr Vwa3a Scara5 Aarsd1 Cd1d1 Rnf128 Tac2 Mctp1 Lrtm1 Gdpd2 Tm9sf4 Dcdc5 Cd180
Pdilt Sell NAT6 Cul7 Adcyap1 Hdc Pcdhgc4 Wif1 Dcbld1 Ptpro Gpr156 Rcan1 Dock7 Brd8 Mtmr10 Aadac Grtp1 Surf4 Rnf139 Sft2d2 Sfxn1 Tmprss11d Dmwd Slc7a7 Rfx7
Cfap68 Msn Recql5 Kera Lepr Zhx2 Fbxo8 Smad5 E2f3 Efna5 Marco G6pc1 Spata4 Tmem160 Cyp1a1 Entrep1 Eno4 Pnlip Tmc6 C19ORF43 Rabl2 Dnajc24 Mkrn1 Fbln1 Sav1
Reg3g Tnrc6a Sgpp1 Klhl10 Eml6 Bsx Tigd3 Zdbf2 Pcsk1n Pcdhgc3 Tgfbr1 Lin28b Cartpt Gpr174 Panx3 Ghrhr Il13ra1 Ddx5 Crtc3 Tnxb Agrp Dpm3 Mlc1 Mrgpre Msrb2
Mybpc2 Fbxl13 C21ORF62 Grin2d Slit2 Baiap2l1 C11ORF91 Pgr Il20rb Cyp26a1 Ngfr Sla2 Maob Ears2 Pacrgl Alkbh3 Hrh1 Arhgap36 Enkur Arl6 Vil1 Trim56 Supt7l Hadh Kif18a
Lztfl1 Plcd1 Rfx1 Sdc2 C14ORF180 Atf3 Iah1 Ccn4 Fzd5 Krt17 Grap2 Uck2 Ar Mpzl2 Arpc1b Kcna5 Slc18a2 Rbm11 Gabrq Acer3 Slc15a2 Sema4a Slc6a6 Accs Nipal4
Cdc25c Thap1 Asb4 Slc5a11 C17ORF74 Esr1 Npff Foxj3 Ostc Stx3 Ralgps2 Dna2 Hook3 Ccdc15 Zfp580 Prss50 Tmem168 Gpr22 Ryr3 Mael Aimp2 Miox Vma22 Top3a Wdr55
Psmg2

Down-regulated or lower (300):
Acad11, Acbd3, Acox3, Actr6, Adamts16, Adamts4, Adck2, Adgrg1, ADSS, Ahcyl1, Aifm1, Akt3, Angptl6, Ankrd33b, Ano7, Aoc2, Apol8, Asb13, Atp6v1e2, Bckdhb, C12ORF5, C14ORF93, C15ORF59, C17ORF67, C18ORF8,
C19ORF52, C1ORF131, C2ORF70, C7ORF43, Cacng7, Ccdc87, Ccdc91, Cct3, Cct5, Cdk8, Cfap57, Cgn, Chd9, Chrng, Cip2a, Cldn17, Cldn18, Clgn, Cnnm2, Cog4, Col11a2, Copz2, Coxfa4, Ctnna2, Cyth3,
Ddx28, Dnajb8, Dpy19l1, Dusp23, Enpp6, Epha10, Evpl, Ezh2, Fabp2, Fam131b, Fbrsl1, Fcer1a, Fgfr2, Flvcr2, Fndc5, Frs2, Gadd45a, Gadd45gip1, Gak, Galnt6, Gcdh, Gdap2, Gde1, Gga3, Glrx,
Gna12, Gnal, Golga1, Gpatch1, Gphb5, Gpr135, Gspt1, Gstk1, Gucy1a2, Haao, Hagh, Hcfc1r1, Heg1, Hepacam2, Hey2, Higd2a, Hps3, Hs6st1, Hspbap1, Hspd1, Ift70b, Igfbp2, Il13, Ing1, Inpp5j,
Ints5, Itgbl1, Itsn2, Kcnc3, Kcnj12, Kcnk9, Kcnq1, Rbp2, KIAA0586, KIAA1522, Klf13, Klhdc1, Klhl4, Klk4, Klrd1, Klrg1, Krt12, Letm1, Lgi3, Lin52, Lipf, Lrig2, Lrp8, Lrrc10b, Ltb,
Map2k6, Mecr, Megf11, Meis2, Mettl1, Micall1, Mindy3, Mphosph9, Mrpl21, Mrpl3, Mrpl58, Mrs2, Msl1, Mtg1, Myo6, Naa30, Nacc2, Nckipsd, Ncoa1, Ndufb6, Neb, Nek1, Nek9, Neo1, Neu1,
Ngrn, Nkiras1, Nod2, Nploc4, Nrip3, Nudt19, Nup188, Nup85, Oca2, Ogdhl, Opa1, Otos, Oxr1, Papln, Park7, Pdcd1lg2, Pdhb, Pds5a, Pdss2, Pdzd2, Pdzd7, Peds1, Pgp, Pias4, Pigb,
Pigq, Pip4k2c, Pkib, Pak1, Plekhb1, Pls1, Pole4, Polr1e, Polrmt, Popdc3, Ppdpf, Pphln1, Ppig, Ppil3, Ppm1h, Ppp1r37, Ppp2r3a, Ppp5c, Pptc7, Prrt3, Prss35, Psmb3, Psmc1, Pstpip1, Ptgfrn,
Lars1, Ptprm, Pwwp2a, Rab3a, Rad51c, Ralgapa1, Rasgrp4, Rassf3, Rbm15b, Rbm3, Relch, Retreg3, Ripor1, Rmi1, Rnf122, Rnf220, Rnf5, Rtp1, Sacm1l, Scfd1, Scn1a, Scn8a, Scrn3, Sctr, Sgk2,
Sh3pxd2a, Slc45a1, Slc75a1, Slc7a4, Sntn, Spa17, Sparcl1, Spata6, Spry3, Srm, Srpk2, Ss18l2, St3gal6, Stam, Star, Stard3, Stat2, Steap2, Rp2, Stmn2, Supv3l1, Taldo1, Tas1r3, Tbc1d30, Tbc1d5,
Them4, Thoc7, Timm44, Tmed5, Tmem151b, Tmem170, Tmem25, Tmem26, Tmem63b, Tmem98, Tmtc2, Tnf, Tppp2, Tprg1l, Trappc1, Trappc3, Treml2, Trim37, Trim65, Trpa1, Ttc33, Ttll4, Ube2g1, Ube2j1, Ube4b,
Ubn1, Ufm1, Ugcg, Uggt1, Ugt1a1, Ugt1a6a, Ugt8a, Unc5cl, Usp31, Vamp5, Virma, Vwc2l, Wdr7, Xkr9, Ybx2, Yipf2, Yrdc, Ywhah, Zfp90, Zmat4, ZNF397, ZNF502, ZNF688, Zswim2, Zswim7
